# MP:0001898 abnormal long term depression

Organism: Mus musculus
Source: Enrichr library MGI Mammalian Phenotype 2017
Set type: genes associated with a phenotype

Genes (17):
- Camk2a (calcium/calmodulin-dependent protein kinase II alpha)
- Cd247 (CD247 antigen)
- Foxp2 (forkhead box P2)
- Cdk5r1 (cyclin dependent kinase 5, regulatory subunit 1)
- Slc8a2 (solute carrier family 8 (sodium/calcium exchanger), member 2)
- Efnb3 (ephrin B3)
- Nrgn (neurogranin)
- Bace1 (beta-site APP cleaving enzyme 1)
- Rims1 (regulating synaptic membrane exocytosis 1)
- Grin2b (glutamate receptor, ionotropic, NMDA2B (epsilon 2))
- Camk2b (calcium/calmodulin-dependent protein kinase II, beta)
- Cpeb3 (cytoplasmic polyadenylation element binding protein 3)
- Cbln1 (cerebellin 1 precursor protein)
- Slc24a2 (solute carrier family 24 (sodium/potassium/calcium exchanger), member 2)
- Shank3 (SH3 and multiple ankyrin repeat domains 3)
- Cyfip1 (cytoplasmic FMR1 interacting protein 1)
- Arhgef6 (Rac/Cdc42 guanine nucleotide exchange factor 6)
